NKX2-1 (NK2 homeobox 1)
Homo sapiens, ChEA3 tissue library, lung

Content: genes co-expressed with the factor in samples of this tissue

Co-expressed genes (300):
MBIP, SFTA3, SELENBP1, TMEM125, CGN, TMPRSS2, PPP1R13B, ADGRF5, ESRP2, KCNS3, C1orf116, MYO5C, CDC42BPG, RAB17, PRKCZ, RGL3, SLC34A2, MUC1, ATP2C2, DHCR24, LPCAT1, UNC13B, SUSD2, NAPSA, SCNN1A,
CACNA2D2, TMEM63B, ARAP1, CDC50B, CNKSR1, ST3GAL5, RHOBTB2, ARHGEF2, DGCR2, CYP2B7P, IRX3, ENTREP1, RNF145, BCAM, ATP11A, DUOX1, TNRC18, TSPAN13, EVPL, PLA2G4F, CTSH, PLXNB2, AXIN2, CGNL1, POGZ,
LMO7, ABCA3, PARM1, RAB40C, MTARC2, GPD1L, MYO6, MAP3K6, IRX2, SFTPD, MMP28, USP54, IRX5, EPS8L2, HEXD, B4GALNT3, NPNT, GSE1, MAGI3, SLC22A31, FHDC1, FAAH, EPB41L5, NUMA1, EMP2,
FAM20A, MEGF6, STAT6, PACSIN2, TLE2, LTBP3, ITPR3, HDAC7, NRBP2, DOCK9, SDC4, TNS2, VEGFA, TSC2, SNX30, FAM184A, TUBGCP6, WSB1, SCNN1B, AFDN, LMTK1, CIRBP, HSD17B6, SACK1E, APLP2,
ANKRD65, CYB561, NOD1, ALS2CL, HLF, RPS6KA2, AHCYL2, LAMP3, MLLT6, BMF, SNX25, RAB11FIP1, AQP4, COL4A3, RORC, RASGRF1, PHF2, MMP15, ACADL, FOXA1, CTDSP2, DAB2IP, NHERF2, LGI3, ATP8A1,
ENGASE, TDRD10, ATP13A4, RERE, GPC4, DYNLL2, PER3, ANKRD29, AQP1, NCOR2, SLC39A8, SFTPA1, SFTA2, TSPAN12, AC007325.2, SLC15A2, PLXNA2, WIF1, CAPN3, TNS1, RAPGEF3, TAPT1, DAAM2, SFTPA2, WDTC1,
SH3YL1, CRTAC1, GOLGA2P7, DUOXA1, CELSR1, DTX4, MAN2C1, PDZD2, SLC25A27, LRP5, FOLR1, GRAMD4, CXCL17, PLXND1, PCDH20, TPPP, PLXNB1, NDNF, FHOD1, CPAMD8, ARNT, PRDM16, SFTPC, IFT140, SCEL,
BICDL2, SLC27A3, SRRM2, INTS3, KIAA0319L, ZDHHC11B, SGPP2, DRAM1, KIAA0408, PLEKHA7, RAPGEF5, NPC2, RNASE1, DDX17, LRRK2, NPR1, MCL1, PNPLA7, CYB5A, RBM47, ARGLU1, SPRING1, ITGB6, ZBTB42, DUSP6,
TAF1C, NBEAL2, CAPN8, IRF2BP2, AGAP3, TMEM63A, MYO1D, SLC1A1, SOWAHB, MKNK2, OCLN, ARRB1, TEF, ECHDC2, ZMAT1, PBX2, KHNYN, CLIC5, PFKFB2, SLC25A29, SELENOP, MALL, HOPX, AQP3, CLDN18,
ZMIZ2, MFSD2A, ZNF385B, DENND4B, ANKS1A, SFTPB, SLC26A9, CRAMP1, NEBL, TOM1L2, TMEM94, CABIN1, SHROOM3, DOCK6, PPP2R5A, CDK18, ZNF204P, STEAP4, LRIG1, KRT78, BCL2L2, CADPS2, CALCOCO1, C4BPA, ZNF316,
CTSO, RBPMS, CEBPA, CFI, MAOA, ANOS1, PTPRU, MT-ND6, LMNTD2, NR3C2, PI4KB, NHSL1, PARP10, SPRED2, TRIM8, ARHGEF17, WWC3, B3GNT7, ROS1, SDC1, UBL3, CHAD, SETDB1, ALAD, ENSA,
B3GNT8, FNIP2, ZCCHC14, SNX1, AKAP1, PTPN13, AGR3, MBD6, SORT1, GRAMD2A, HSD17B4, ARHGEF10L, SLC46A2, CRY2, PRODH, ZBTB4, CHKB, FCHO2, EHBP1L1, ACIN1, PI4K2B, RUNX1, CBX7, TANC1, SPINT1
